Transcription factor: ZSCAN4 (zinc finger and SCAN domain containing 4)
Species: Homo sapiens
Database: ChEA3 tissue library, breast
Content: genes co-expressed with the factor in samples of this tissue

Co-expressed genes (300):
ERICH6B, ZGRF1, GLB1L3, OR4H6P, OR8F1P, RPL7P41, RETNLB, RP1-276J11.2, RP11-333E13.4, DRAXINP1, CEACAM18, VWCE, PLA2G4E, PRAMEF33, EIF4EBP2P2, TMCO2, RPL23AP44, OR5BR1P, XXBAC-BCX105G6.11, NRG4, WT1, FAM180B, COX18, RP11-49P4.7, IGHVIII-5-2,
RP11-62L10.1, LL22NC03-30E12.10, HMGB3P17, MYT1, CXCL1P1, RP11-371E8.2, ROBO2P1, LL22NC03-30E12.11, AC006994.3, RP11-863N1.4, CTSL3P, AC007115.3, RP11-63E16.1, RASA4CP, RP11-313I2.7, GS1-115M3.4, RP11-166J5.1, OPN5, PANK2, SS18L2P2, GU182353.1, RP11-135M8__A.1, IGLV3-4, RP11-398A8.1, OR5AQ1P,
AC073387.2, EIF4EBP2P1, VN2R9P, RP5-1106E3.1, RP3-495O10.1, PPATP2, RP4-735N21.1, PHB2P1, RP11-529A4.9, MMD2, OR7E43P, NUP58P1, RP11-448G4.2, AC004840.8, SIRT2, ZNF646P1, AC006427.2, RP11-15D14.1, RRM2P4, CTB-23I7.1, SUMO2P4, KB-1410C5.1, RP4-738P15.4, CYCSP12, FAM170B,
DNAH10OS, CTB-60E11.11, TMA16P2, KBTBD13, OR3A5P, MAST3, RP11-69I13.1, RP11-529P9.1, KCNB1, OR7E162P, C1QTNF4, RP11-267C16.2, AC093063.2, RBBP4P3, RP11-1365D11.1, NKX2-1, RP11-68L18.2, RPL17P49, OR13C1P, TMEM151A, KRT18P12, MTHFD2P3, ATP5MFP3, RP11-63K6.5, RP11-317F20.2,
HSD3BP3, DNM1P38, IL36RN, RP11-305A4.5, MTND5P4, RP11-454K7.2, RP11-358N4.6, NPSR1, MOB2, HDAC1P1, RP11-322L17.1, PRR34, RBPJL, RP11-485C11.1, RP11-759A9.2, AP000859.4, GRIFIN, RPL35AP22, ZNF431, RP11-475I24.7, GRXCR2, RP11-451F20.1, OR3A4P, XXBAC-BPG637J10.3, NRIP2,
LLNLF-18A12.1, UMODL1, CTD-2375G15.1, RBISP1, RP11-210L7.1, RSPH6A, RP11-359P18.6, RP1-95L4.2, KRT8P21, BMP8A, RP1-169P22.2, NOS1AP, AC008132.14, COMMD4, PPP1R26P2, UBTFL10, CRPP1, RP11-279O22.1, SPMIP2, ATE1OSP, RP11-708L7.7, RP11-1212A22.7, RP11-588D3.1, TAS2R63P, RP11-804M7.1,
FBXO24, RP11-831F12.3, PRAMEF20, HSPD1P8, SLC22A6, OR11H12, RP11-323C15.1, AKAP4, RPL18AP2, RP11-432M8.11, RP1-182O16.2, RP11-14I17.1, CTD-3020H12.3, RP11-397J20.1, RP11-548K12.10, ELF4, GNRH2, HSPD1P1, SLC6A6P1, WBP1LP1, SLC22A16, NXNP1, ST13P20, CCL27, RP11-666A1.4,
RP11-44K6.5, PIGCP2, MTCO2P25, CBLL2, FTH1P24, SNRPGP20, RP11-294C11.9, VN1R33P, OR4Q1P, NLRP8, PRAMEF10, ZNF519P1, AC138472.4, IL38, RPL5P5, ATP6V0CP2, TBC1D28, CLN8, CCDC152, OR2T11, RP11-690C23.4, RP11-220H4.2, VWA5B1, RP11-351E7.2, B3GAT1,
RP3-497J21.1, FNTAP2, LINS1, TMIGD3, HNRNPA1P18, RP11-432M24.4, RP11-310K10.1, HSP90AB3P, RPSAP39, PKD2L1, RPSAP68, RPL23AP2, AKR1C8, SOHLH1, ZNF859P, TAS2R15P, MTND5P7, RP11-169K17.2, OR11J2P, DET1, CTD-2014B16.1, CT45A2, OSCP1, HCG4, RP11-1109M24.7,
NF1P11, OR13C4, RBM28, AC010492.5, FXYD4, RP11-366M4.8, NDUFB5P1, KCNK9, ZP1, RP11-63A23.2, SV2A, HYCC2, NLGN3, OR4N3P, SLC39A12, ITFG2, SPATA31D5P, HMGB1P28, SLC2A11, WRAP73, CALCP, LETMD1, RP11-151G12.2, TMEM61, CYP4F44P,
OTOP3, RP1-253B10.2, RP11-290I21.2, RP11-131M6.1, LAG3, FAM197Y2, SLC35F1, BSNDP1, ETDB, RP11-359P18.7, TCEANC, STARD6, RP11-609L3.2, RP11-706O15.8, RP11-395E19.4, SEPTIN14, KLC3, CCDC172, RP11-1023L17.2, AC092642.1, RP11-778D9.9, NUTF2P5, OTOP2, KRT73, HIGD1C,
C1orf167, RP11-344N17.9, DNAJC19P4, XXYAC-YM21GA2.1, RP11-65B23.5, RP11-74K11.1, BMP6P1, RP11-448N11.2, RP11-496I2.7, PRSS48, FAM197Y6, CT45A8, MTATP6P30, RP11-403P14.1, SLAMF6, EDDM3DP, MTCYBP5, APOBEC3F, EXOC3L4, CACNG8, RP11-386G11.11, ST13P19, RP11-350E12.4, RP11-22C8.1, MTND2P13
